aspartate:glutamate, proton antiporter activity
Sus scrofa, Gene Ontology annotations

Enables the transfer of a solute or solutes from one side of a membrane to the other according to the reaction: H+(out) + L-aspartate(in) + L-glutamate(out) = H+(in) + L-aspartate(out) + L-glutamate(in).

Identifier: GO:0000515
Parent terms: is a L-aspartate transmembrane transporter activity; is a L-glutamate:proton antiporter activity
Aspect: molecular function
Evidence codes: IEA electronic annotation

Genes annotated directly (1):
- SLC25A13 (solute carrier family 25 member 13): enables, IEA
